round cell sarcoma with EWSR1-non-ETS fusion
Homo sapiens, Rat Genome Database disease ontology annotations

A small cell sarcoma that is characterized by the presence of EWSR1 or FUS fusions involving partners unrelated to the ETS gene family.

Identifier: DOID:0081406
Synonyms: Ewing-Like Sarcoma or Round Cell Sarcoma
Parent terms: is a small cell sarcoma
Evidence codes: IAGP association of genotype and phenotype

Genes annotated directly (1):
- EWSR1 (EWS RNA binding protein 1): IAGP from ClinVar PMID:28492532
